Organism: Homo sapiens
Source: Enrichr library PFOCR Pathways 2023
Set type: genes read from a pathway figure of a published paper
Resource: https://pfocr.wikipathways.org/

Genes (9):
- EME1 (essential meiotic structure-specific endonuclease 1)
- ERCC1 (ERCC excision repair 1, endonuclease non-catalytic subunit)
- FAAP20 (FA core complex associated protein 20)
- FAN1 (FANCD2 and FANCI associated nuclease 1)
- FANCD2 (FA complementation group D2)
- FANCI (FA complementation group I)
- MUS81 (MUS81 structure-specific endonuclease subunit)
- REV1 (REV1 DNA directed polymerase)
- SLX4 (SLX4 structure-specific endonuclease subunit)

Gene list: PMC3616148 F3
Study: PMC3616148
